Organism: Mus musculus
Source: Enrichr library TargetScan microRNA 2017
Set type: predicted targets of a microRNA
Resource: http://www.targetscan.org/

Genes (124):
Acsl6, Actr3b, Adam9, Ado, Akap13, Alg10, Ankrd13a, Arap2, Ark2c, Asph, Axl, Bcdin3d, C16ORF95, C22ORF46, Cadm1, Camsap1, Ccdc170, Ccdc62, Cd8a, Cdc14a, Cdkn2aip, Celf2, Crk, Crot, Cxcl12,
Dip2c, Dpy19l2, Dytn, E2f7, Efhd2, Fam222a, Fam78a, Fbxl2, Fbxo33, Fndc5, Foxd3, Frs2, Gabrb1, Gli3, Gna13, Golph3, Gpc6, Gpr155, Grhl2, HLA-DOA, Htr1d, Igf2bp1, Ikzf2, Il10ra, Il22ra2,
Impa2, Iqcc, Irs1, Itga11, Jade2, Kansl1l, Kcnk1, Kif3b, Klhl4, Lnpk, Lpgat1, Marchf9, Mbd2, Mocs3, Moxd1, Nalf2, Nbea, Nudt16, Pacs2, Parp11, Pcdh7, Pcdhgb7, Pex5, Pid1, Pik3r5,
Plcxd3, Plekhm3, Plk2, Polr3g, Ppm1h, Prdm16, Prkg1, Ptpn9, Rab31, Rbsn, Rgs3, Rnf145, Rnf150, Rnf170, Rnmt, Sanbr, Scn1a, Sdc2, Sema4d, Sgpl1, Sgpp1, Shisa9, Sidt2, Six4, Slc38a1,
Slc7a5, Snn, Snx4, Spred1, Ss18l1, St8sia2, Synpo2, Tfb1m, Thap6, Tll2, Tom1, Trmt9b, Tsc1, Ttc9, Ufm1, Usp9x, Vapb, Vcam1, Wwc2, Zbtb35, Zc3h12b, Zfp219, Zfp445, Zfp629

Gene list: mmu-miR-126-3p
